Set: WP_BRAIN_DERIVED_NEUROTROPHIC_FACTOR_BDNF_SIGNALING
Species: Homo sapiens
Database: MSigDB 2026.2.Hs, WikiPathways
Description: Brain derived neurotrophic factor BDNF signaling
Exact source: WP2380

Members (137):
- ACACB (acetyl-CoA carboxylase beta)
- ADAM17 (ADAM metallopeptidase domain 17)
- AKT1 (AKT serine/threonine kinase 1)
- APC (APC regulator of Wnt signaling pathway)
- BAD (BCL2 associated agonist of cell death)
- BDNF (brain derived neurotrophic factor)
- CAMK1 (calcium/calmodulin dependent protein kinase I)
- CAMK2A (calcium/calmodulin dependent protein kinase II alpha)
- CAMK4 (calcium/calmodulin dependent protein kinase IV)
- CASP3 (caspase 3)
- CDC42 (cell division cycle 42)
- CDH2 (cadherin 2)
- CDK5 (cyclin dependent kinase 5)
- CDK5R1 (cyclin dependent kinase 5 regulatory subunit 1)
- CDKL5 (cyclin dependent kinase like 5)
- CFL1 (cofilin 1)
- CHUK (component of inhibitor of nuclear factor kappa B kinase complex)
- CNR1 (cannabinoid receptor 1)
- CREB1 (cAMP responsive element binding protein 1)
- CRTC1 (CREB regulated transcription coactivator 1)
- CSNK2A1 (casein kinase 2 alpha 1)
- CTNNB1 (catenin beta 1)
- CYFIP1 (cytoplasmic FMR1 interacting protein 1)
- DLG1 (discs large MAGUK scaffold protein 1)
- DOCK3 (dedicator of cytokinesis 3)
- DOK5 (docking protein 5)
- DPYSL2 (dihydropyrimidinase like 2)
- EEF2 (eukaryotic translation elongation factor 2)
- EIF2S1 (eukaryotic translation initiation factor 2 subunit alpha)
- EIF2S2 (eukaryotic translation initiation factor 2 subunit beta)
- EIF4E (eukaryotic translation initiation factor 4E)
- EIF4EBP1 (eukaryotic translation initiation factor 4E binding protein 1)
- ELK1 (ETS transcription factor ELK1)
- FOXO3 (forkhead box O3)
- FRS2 (fibroblast growth factor receptor substrate 2)
- FRS3 (fibroblast growth factor receptor substrate 3)
- FYN (FYN proto-oncogene, Src family tyrosine kinase)
- GABRB3 (gamma-aminobutyric acid type A receptor subunit beta3)
- GRB2 (growth factor receptor bound protein 2)
- GRIA1 (glutamate ionotropic receptor AMPA type subunit 1)
- GRIA2 (glutamate ionotropic receptor AMPA type subunit 2)
- GRIA3 (glutamate ionotropic receptor AMPA type subunit 3)
- GRIN1 (glutamate ionotropic receptor NMDA type subunit 1)
- GRIN2B (glutamate ionotropic receptor NMDA type subunit 2B)
- GRIP1 (glutamate receptor interacting protein 1)
- GSK3B (glycogen synthase kinase 3 beta)
- HRAS (HRas proto-oncogene, GTPase)
- IGF2BP1 (insulin like growth factor 2 mRNA binding protein 1)
- IKBKB (inhibitor of nuclear factor kappa B kinase subunit beta)
- IKBKG (inhibitor of nuclear factor kappa B kinase regulatory subunit gamma)
- IRS1 (insulin receptor substrate 1)
- IRS2 (insulin receptor substrate 2)
- JAK2 (Janus kinase 2)
- JUN (Jun proto-oncogene, AP-1 transcription factor subunit)
- KCNA3 (potassium voltage-gated channel subfamily A member 3)
- KCNN2 (potassium calcium-activated channel subfamily N member 2)
- KIDINS220 (kinase D interacting substrate 220)
- KSR1 (kinase suppressor of ras 1)
- LINGO1 (leucine rich repeat and Ig domain containing 1)
- MAP2K1 (mitogen-activated protein kinase kinase 1)
- MAP2K2 (mitogen-activated protein kinase kinase 2)
- MAP2K5 (mitogen-activated protein kinase kinase 5)
- MAP3K1 (mitogen-activated protein kinase kinase kinase 1)
- MAP3K2 (mitogen-activated protein kinase kinase kinase 2)
- MAPK1 (mitogen-activated protein kinase 1)
- MAPK10 (mitogen-activated protein kinase 10)
- MAPK14 (mitogen-activated protein kinase 14)
- MAPK3 (mitogen-activated protein kinase 3)
- MAPK7 (mitogen-activated protein kinase 7)
- MAPK8 (mitogen-activated protein kinase 8)
- MAPK9 (mitogen-activated protein kinase 9)
- MAPT (microtubule associated protein tau)
- MARCKS (myristoylated alanine rich protein kinase C substrate)
- MEF2A (myocyte enhancer factor 2A)
- MEF2C (myocyte enhancer factor 2C)
- MTOR (mechanistic target of rapamycin kinase)
- NCAM1 (neural cell adhesion molecule 1)
- NCF1 (neutrophil cytosolic factor 1)
- NCF2 (neutrophil cytosolic factor 2)
- NCK1 (NCK adaptor protein 1)
- NCK2 (NCK adaptor protein 2)
- NFATC4 (nuclear factor of activated T cells 4)
- NFKB1 (nuclear factor kappa B subunit 1)
- NFKBIA (NFKB inhibitor alpha)
- NGF (nerve growth factor)
- NGFR (nerve growth factor receptor)
- NSF (N-ethylmaleimide sensitive factor, vesicle fusing ATPase)
- NTF3 (neurotrophin 3)
- NTRK1 (neurotrophic receptor tyrosine kinase 1)
- NTRK2 (neurotrophic receptor tyrosine kinase 2)
- NTRK3 (neurotrophic receptor tyrosine kinase 3)
- PDPK1 (3-phosphoinositide dependent protein kinase 1)
- PIK3R1 (phosphoinositide-3-kinase regulatory subunit 1)
- PIK3R2 (phosphoinositide-3-kinase regulatory subunit 2)
- PLCG1 (phospholipase C gamma 1)
- PPP2CA (protein phosphatase 2 catalytic subunit alpha)
- PRKAA1 (protein kinase AMP-activated catalytic subunit alpha 1)
- PRKAA2 (protein kinase AMP-activated catalytic subunit alpha 2)
- PRKCD (protein kinase C delta)
- PTK2B (protein tyrosine kinase 2 beta)
- PTPN11 (protein tyrosine phosphatase non-receptor type 11)
- PTPRF (protein tyrosine phosphatase receptor type F)
- RAB3A (RAB3A, member RAS oncogene family)
- RAC1 (Rac family small GTPase 1)
- RACK1 (receptor for activated C kinase 1)
- RAF1 (Raf-1 proto-oncogene, serine/threonine kinase)
- RANBP9 (RAN binding protein 9)
- RAP1A (RAP1A, member of RAS oncogene family)
- RASGRF1 (Ras protein specific guanine nucleotide releasing factor 1)
- RELA (RELA proto-oncogene, NF-kB subunit)
- RHOG (ras homolog family member G)
- RPS6 (ribosomal protein S6)
- RPS6KA1 (ribosomal protein S6 kinase A1)
- RPS6KA3 (ribosomal protein S6 kinase A3)
- RPS6KA5 (ribosomal protein S6 kinase A5)
- RPS6KB1 (ribosomal protein S6 kinase B1)
- SH2B1 (SH2B adaptor protein 1)
- SH2B2 (SH2B adaptor protein 2)
- SHC1 (SHC adaptor protein 1)
- SHC2 (SHC adaptor protein 2)
- SHC3 (SHC adaptor protein 3)
- SHC4 (SHC adaptor protein 4)
- SIRPA (signal regulatory protein alpha)
- SORT1 (sortilin 1)
- SQSTM1 (sequestosome 1)
- SRC (SRC proto-oncogene, non-receptor tyrosine kinase)
- STAT1 (signal transducer and activator of transcription 1)
- STAT3 (signal transducer and activator of transcription 3)
- STAT5A (signal transducer and activator of transcription 5A)
- STAT5B (signal transducer and activator of transcription 5B)
- SYN1 (synapsin I)
- TIAM1 (TIAM Rac1 associated GEF 1)
- TRAF6 (TNF receptor associated factor 6)
- TSC2 (TSC complex subunit 2)
- VAV2 (vav guanine nucleotide exchange factor 2)
- VAV3 (vav guanine nucleotide exchange factor 3)
- YBX1 (Y-box binding protein 1)
